Organism: Bos taurus
Source: Gene Ontology annotations
Aspect: biological process
Evidence codes: ISS sequence or structural similarity

Genes annotated directly (1):
- BAX (BCL2 associated X, apoptosis regulator): involved in, ISS

GO term: release of matrix enzymes from mitochondria
The process in which enzymes, such as aspartate aminotransferase, are enabled to move from the mitochondrial matrix into the cytosol, as part of the apoptotic process.
Identifier: GO:0032976
Parent terms: is a apoptotic mitochondrial changes
